Organism: Macaca mulatta
Source: Gene Ontology annotations
Aspect: biological process
Evidence codes: IEA electronic annotation

Genes annotated directly (2):
- HS3ST5 (heparan sulfate-glucosamine 3-sulfotransferase 5): involved in, IEA
- NECTIN2 (nectin cell adhesion molecule 2): involved in, IEA

Further genes annotated to more specific terms (6):
TMPRSS2, FURIN, SMPD1, CH25H, P4HB, TMPRSS4

GO term: regulation of viral entry into host cell
Any process that modulates the frequency, rate or extent of the viral entry into the host cell.
Identifier: GO:0046596
Synonyms: regulation of viral penetration into host cell
Parent terms: is a modulation by symbiont of entry into host; is a regulation of viral life cycle
Regulates: regulates symbiont entry into host cell
Child terms with annotated genes: positive regulation of viral entry into host cell (5); regulation of fusion of virus membrane with host plasma membrane (1)
